# Horsepox virus HSPV154 (EEV glycoprotein; Provisional)

Organism: Homo sapiens
Source: Enrichr library Virus-Host PPI P-HIPSTer 2020
Set type: human proteins that interact, or are predicted to interact, with a virus or viral protein
Resource: http://phipster.org/

Genes (15):
ARHGEF4 ATM CTNNB1 EGFR GRB2 SFN SRC STAT1 STAT3 YWHAB YWHAE YWHAG YWHAH YWHAQ YWHAZ
